Organism: Saccharomyces cerevisiae
Source: Enrichr library PPI Hub Proteins
Set type: proteins that physically interact with the named protein or belong to its complex
Resource: http://amp.pharm.mssm.edu/X2K

Genes (159):
RPG1, POP2, MIR1, THI3, HAT2, MAS2, ATS1, ARO9, ECM10, EAF6, MSW1, PSA1, ALT1, ACC1, TVP38, CDC28, DOG1, CRD1, SMB1, SKS1, SAP185, RTT101, PPH21, FMT1, APE1,
ZORMIN, HIF1, ASK10, TIF35, HOS2, EPL1, AOS1, HEM1, UTP10, HSP82, EFG1, MRP13, DEF1, MKT1, AMN1, RAD51, ADE12, SNT1, PDC1, ERG13, SHM2, UBP7, PAK1, TIP41, SUR2,
ECM29, UTP22, HMT1, SAM50, NIF3, TPK2, MMS22, BAT2, SWD2, GCV2, NOP7, ERV14, BCH1, ARP6, ILV3, SSA4, CBR1, PHB2, UBR2, CAR1, PPH22, FUS3, NGL1, FSF1, AAT1,
ERD2, TIF1, TRP3, RFA1, KGD2, HCA4, PRR1, BAT1, ARP1, PRS3, WTM1, SAC1, PSY2, CTP1, LSG1, HTD2, ADH3, SCS7, ROM2, ACS2, CPR6, NPA3, CAF4, APE2, IWR1,
SPT4, VID24, EAF5, YPK1, COQ2, APA2, HTB2, NSE4, LTE1, ERG25, CIA1, SSE1, IMD4, CHS5, SEC28, RTS1, GLC7, YMC2, SPT16, DPH1, CDC34, PDA1, COQ6, MCT1, PDB1,
ILV1, ARP5, MTO1, POR1, UBA1, PPH3, DCI1, CIT3, GGC1, ALD5, SLM3, PAF1, LAP2, PUF6, VOA1, ESF1, TAM41, TSC13, MRM1, ACO1, RAD3, ACO2, RRP45, DIG1, RSC6,
TUB3, EMC5, GDB1, RPS0A, EEB1, PHO4, PET111, PAA1, FOL3

Set: HSP60
